microRNA set: branchiomeric skeletal muscle development (GO:0014707)
Species: Homo sapiens
Database: miEAA, GO Annotations indirect mature

microRNAs (9):
hsa-miR-1234-3p, hsa-miR-181a-5p, hsa-miR-21-5p, hsa-miR-2467-3p, hsa-miR-4721, hsa-miR-492, hsa-miR-5088-5p, hsa-miR-6735-3p, hsa-miR-7107-5p
